Gene set: HP_ALZHEIMER_DISEASE
Species: Homo sapiens
Database: MSigDB 2026.2.Hs, Human Phenotype Ontology
Description: Alzheimer disease. A degenerative disease of the brain characterized by the insidious onset of dementia. Impairment of memory, judgment, attention span, and problem solving skills are followed by severe apraxia and a global loss of cognitive abilities. The condition primarily occurs after age 60, and is marked pathologically by severe cortical atrophy and the triad of senile plaques, neurofibrillary tangles, and neuropil threads. [https://orcid.org/0000-0002-0736-9199]
Exact source: HP:0002511

Members (9):
ABCA7, APOE, APP, CACNA1G, MPO, PLAU, PSEN1, PSEN2, TREM2
